MP_WEIGHT_LOSS
Mus musculus, MSigDB 2026.2.Mm, Mammalian Phenotype Ontology

progressive reduction of body weight below normal average for age

Exact source: MP:0001263

Members (315):
Nr3c2, Slc7a7, Htt, Sdr9c7, Rbm38, Fndc4, Mex3a, Bicd2, Pi4k2a, Pura, Tpmt, Inpp5d, Foxp3, Gpr132, Pla2g6, Wasf1, Aqp2, Aire, Hexa, Hoxc13, Mecom, Wwox, Jhy, Ctsc, Notch3,
Chchd10, Abcb4, Hprt1, Pglyrp3, Gnai2, Rab8a, Pik3cg, Dnajc11, Bmal1, Naglu, Ednrb, Dgat2, Pglyrp1, Aprt, Mpv17, Hip1, Pthlh, Nr1h4, Nav2, Tardbp, Coq9, Cnp, Lepr, Parl, Prx,
Pglyrp4, Hmox1, Mmp14, Dsg3, Serpine1, Tor1a, Elf3, Trpv5, Sele, Tnfaip8l2, Il2ra, Pycr2, Atp2a2, Cacnb4, Fgl2, Unc93b1, Eng, Gimap5, Tcirg1, Mefv, Ryk, Umod, Mrpl3, Bdnf, Abl1,
Nras, Ercc2, Pnpla7, Ndufs6, Hat1, Kcnj8, Mlxipl, Adcyap1, Ecsit, Golm1, Nod2, Bhlha15, Pkd1, Adh1, Mapt, Atp8a2, Dmbx1, Rgn, Nfe2l2, Rb1, Ccdc88a, Lrfn2, Pik3cb, Scn2a, Fto,
Bub1b, Npc1, Pax7, Tlr2, Cftr, Tslp, C9orf72, Wfs1, Polg, Rag2, Atxn1l, Dnajc5, Rrm2b, Egr2, Atr, Scnn1g, Col19a1, Cd74, Atxn1, Atp7a, Chd2, Trp53, Matr3, Sprtn, Plg,
Il18bp, Kcnq1ot1, Acer1, Btd, Ctsl, Cetn2, Pdyn, Gulo, Slc40a1, Sharpin, Mmp7, Nkx2-3, Cd151, Nrg1, Gt(ROSA)26Sor, Aloxe3, Glb1, Hydin, Ptprs, Otc, Akr1b1, Tet2, Sftpc, Terc, Hgsnat,
Ppargc1a, Il4ra, Ahr, Uchl1, Hmgb1, Stx11, Asah1, Htr3a, Mtm1, Kitl, Gstz1, Ltb, Rorc, Twsg1, Ccr2, Lmod3, Bag3, E330023G01Rik, Med30, Plau, Cycs, Gbp2b, Ptgs2, Trhr, Ncoa3,
1700016L21Rik, Zfand2b, Dguok, Fzd4, Cyld, Ctsd, Inhba, Tubb4a, Fan1, Derl2, Actn4, Egfr, Id2, Hnf1a, Dst, Zmpste24, Anxa1, Chordc1, Relb, Trp73, Abcb1a, Ascl5, Cntn1, Pkp3, Bcl2,
Mchr1, Abcc4, Hrc, Ifit1, Apln, Hells, Ikbke, Col5a3, Cldn1, Wdr81, Il1r1, Lhx3, Lama2, Foxj1, Tgfb1, Atp2b1, Tnip1, Ighmbp2, Traf2, Gcdh, Prf1, Ereg, Vdr, Alpl, Rhbdf1,
Psap, Ctsf, Mmut, Galc, Park7, Ndfip1, Ostm1, Hmbs, Il2rb, Scn1a, Kif26a, Cux1, Bace1, Scgb1a1, Cyp4f39, Pou4f3, Hexb, Timp1, Slc12a1, Zdhhc13, Rnd3, Dab1, Mecp2, Col10a1, Slc19a3,
Gabra1, Ninj2, Dusp1, Foxf1, Mdga2, Twist2, Pfdn1, Pkp1, Mpzl3, Krt1, Mbd5, Cavin3, Pglyrp2, Tnn, Slc4a4, Ccdc3, Inha, Slc6a19, Slc4a1, Zfp106, Sclt1, Cav1, Irs2, Nfix, Nipal4,
Sftpd, Zfp750, Foxn1, Hpse2, Nfkb2, Cdkn2c, Twnk, Hamp, Ccdc88c, Atxn7, Elovl4, Bcr, Prnp, Rab27a, Chrm3, Hgs, Fah, Adam17, Atxn3, Il2, Bcs1l, Rigi, Pdss2, Arih2, Trim37,
Eef1a2, Il10, Spg11, Selp, Fshr, Gan, Skil, Tpp2, Lmna, Id4, Pcdha9, Enpp1, Cers1, Npc2, Hacd2
